glycine binding
Homo sapiens, Harmonizome dataset GO Molecular Function Annotations 2015

Interacting selectively and non-covalently with glycine, aminoethanoic acid. (Gene Ontology, GO_0016594)

Link: http://amigo.geneontology.org/amigo/term/GO:0016594
Set type: molecular function

Genes (14):
- CEP104 (centrosomal protein 104)
- GNMT (glycine N-methyltransferase)
- GRIN3B (glutamate ionotropic receptor NMDA type subunit 3B)
- GRIN3A (glutamate ionotropic receptor NMDA type subunit 3A)
- GSS (glutathione synthetase)
- GRIN2B (glutamate ionotropic receptor NMDA type subunit 2B)
- GLRA1 (glycine receptor alpha 1)
- ALAS2 (5'-aminolevulinate synthase 2)
- GLRA3 (glycine receptor alpha 3)
- GLRA2 (glycine receptor alpha 2)
- GLRB (glycine receptor beta)
- SRR (serine racemase)
- GLRA4 (glycine receptor alpha 4 (pseudogene))
- GRIN1 (glutamate ionotropic receptor NMDA type subunit 1)
